ZNF433 (zinc finger protein 433)
Homo sapiens, ChEA3, ARCHS4 co-expression library

Content: the 300 genes whose expression follows the factor's most closely across public RNA-seq samples

Co-expressed genes (300):
ARRDC3, ZDHHC15, ATXN7L3, KRTAP2-5P, U2AF2, SPATA6L, NXNL2, SZRD1, WSB1, DPYSL2, HIGD1AP9, HNRNPL, RAB35, UPF1, RGPD5, NFIA, MINK1, SSBP2, MOGS, NACC1, APH1A, GNB1, SRSF6, HDGF, MARK2P14,
SOX11, TIGD1, BAG6, EPPIN, TAOK2, SDF4, MTA2, EFCAB6, MARCHF6, OR6C6, PRPF19, GANAB, ANKRD20A19P, PBX2, HNRNPUL1, ISY1-RAB43, MAPK1IP1L, NFE2L1, CHMP4B, PRKCSH, PPP1R9B, GALR1, NELFB, IGFL4, RAB1B,
TMC2, PPP6R1, PTBP2, NOP9, INPPL1, USP29, UBTF, CENPB, PRRC2A, POU5F2, WDR1, EIF4G1, PATE4, RO60, TLE5, MZT1P1, TRAF7, RANBP17, SH3BP5L, CATSPERB, CAPNS1, CXADR, SBF1, NPAP1, ARF3,
PLEKHD1, DAZAP1, LHFPL5, TMEM259, KIR3DX1, TCF23, GTF2IP7, INTU, MAP1B, TLN1, ZNF442, SNRNP70, BLTP2, MGAT4B, SLC22A25, UBE2Q2P2, NUCB1, ZNF124, ZNF713, MYH9, CFAP69, ZC3H7B, TRIM28, ARHGDIA, AKR1B15,
CTDNEP1, SRGAP2C, KDM5C, HTRA4, FLII, CIC, TTC3, H3-3B, PES1, SEPTIN9, EEF2, WNK3, NREP, STMN1, TUBA1A, ZNF774, LRRC59, CSNK1A1, YBX1, INTS1, ZNF891, ERF, NFIB, TKT, RAB5C,
DNAJC5, TEX9, CCDC169, ZNF598, LASP1, GSTA4, AKT1, CLUH, FGF13, METTL6, MLLT11, PCNX3, CACUL1, SMG5, SKI, GNB2, HNRNPUL2-BSCL2, ZNF627, GGNBP1, GNAI2, FAM110B, RNFT2, PTPA, SLC30A2, CCDC171,
SART1, SOX4, ZNF286B, OGFR, DNM2, MPPED2, SPDYE8, RAD23B, FAM120A, EFCAB3, SPDYE9, ELOVL6, OLA1P3, HNRNPAB, CDC42BPB, KLHL28, MORF4L1, LAMP1, ARHGEF2, SCAF1, SBNO1, USP5, CCDC90B, TRAPPC2, LDHAL6CP,
FOXL2NB, EIF5A, PRR12, HNRNPUL2, LRRC49, RUNX1T1, EFHC1, SUPT6H, ZNF286A, ABHD17A, DELEC1, ASB18, NSUN6, ZNF738, HIRA, PNPLA6, PPP1R12C, ETNK1, VARS1, ANXA6, NDE1P2, CCDC148, KPNB1, P4HB, MAP3K13,
MSN, CSNK1G2, CRYZL1, ZNF519, DVL1, IQCF3, SPDYE11, PKN1, MLLT1, LSM14B, NUDT3, YKT6, RPL23AP34, LMNB2, NEURL4, RPL12, DCAF15, FBXL19, ZNF610, ZDHHC5, PPP3R1, PRKACA, ZNF585A, ACTN4, PLCB3,
MEIOC, AKAP9, PCDHA4, SF3A1, GRINA, TEX35, ZNF568, CCDC122, EFR3B, PKM, EIF4E, EHBP1L1, PLEKHM2, RAPGEF1, CHRM5, ZBTB7B, GPR137C, CARM1, RPS6KA4, KIF6, ASPA, CHPF2, CAPN1, MAZ, BTBD2,
INO80E, TMEM236, MAPKAPK2, KLF16, EIF3B, ZNF385C, NOMO2, HTN1, SCRIB, FER, TP53BP1, ZNF865, SND1, ACIN1, CCDC30, FLNA, TPH2, CATSPERG, RER1, FAM168B, MLEC, PFN1, TMED9, BCL11A, DCLRE1C,
IFT81, ZNF292, PKD1L2, MFN2, DAAM1, KCNV1, ZNF43, TULP4, LIX1, UBE2M, REXO1, IRAK1, ZNF793, HCAR1, ZNF787, SLC4A2, GCN1, SBNO2, SLC14A2, TCTN2, ESRRA, ZNF737, ZNF829, MPRIP, FAM234B
